Organism: Rattus norvegicus
Source: Gene Ontology annotations
Aspect: molecular function
Evidence codes: IBA biological aspect of ancestor; IDA direct assay; ISO sequence orthology

Genes annotated directly (1):
- Cyp27a1 (cytochrome P450, family 27, subfamily a, polypeptide 1): enables, IDA PMID:2175615; IBA; ISO

GO term: cholesterol 26-hydroxylase activity
Catalysis of the reaction: cholesterol + H+ NADPH + O2 = 26-hydroxycholesterol + H2O + NADP+.
Identifier: GO:0031073
Parent terms: is a steroid hydroxylase activity; is a oxidoreductase activity, acting on paired donors, with incorporation or reduction of molecular oxygen, another compound as one donor, and incorporation of one atom of oxygen
